# resistance to chemicals: decreased (magnesium(2+))

Organism: Saccharomyces cerevisiae S288C
Source: Saccharomyces Genome Database phenotype annotations

Genes whose perturbation gives this phenotype (1):
- PMR1 (Ca(2+)/Mn(2+)-transporting P-type ATPase PMR1): null, classical genetics PMID:16143464

Parent terms: is a resistance to chemicals: decreased
